intra-s dna damage checkpoint
Homo sapiens, Harmonizome dataset GO Biological Process Annotations 2015

A mitotic cell cycle checkpoint that slows DNA synthesis in response to DNA damage by the prevention of new origin firing and the stabilization of slow replication fork progression. (Gene Ontology, GO_0031573)

Link: http://amigo.geneontology.org/amigo/term/GO:0031573
Set type: biological process

Genes (10):
ATF2 HUS1 HUS1B MDC1 MRE11 MSH2 NEK11 RAD9A TIPIN XPC
